Organism: Arabidopsis thaliana
Source: Plant Cistrome DAP-seq (O'Malley et al. 2016)
Assay: DAP-seq on PCR-amplified, unmethylated leaf genomic DNA
Peaks: 578
Target rule: peak summit from 1,000 bp upstream to 200 bp downstream of the gene start

Genes with a peak near their start (183):
AGP15, ARP4, AT-HSFB2B, AT1G05650, AT1G06330, AT1G10585, AT1G12760, AT1G16000, AT1G19115, AT1G19968, AT1G20500, AT1G29680, AT1G30690, AT1G31270, AT1G35537, AT1G52790, AT1G52800, AT1G60340, AT1G60420, AT1G61100, AT1G64140, AT1G64142, AT1G67365, AT1G67580, AT1G68570,
AT1G71210, AT1G74510, AT1G74545, AT1G75717, AT2G01020, AT2G01021, AT2G01023, AT2G07213, AT2G07687, AT2G08986, AT2G10450, AT2G13272, AT2G15280, AT2G16586, AT2G17760, AT2G28040, AT2G32650, AT2G36053, AT2G41231, AT2G41550, AT2G42370, AT2G44660, AT2G45685, AT2G46250, AT2G47370,
AT2G47380, AT3G01880, AT3G01930, AT3G04000, AT3G11890, AT3G12150, AT3G13190, AT3G20510, AT3G23900, AT3G28560, AT3G29791, AT3G32940, AT3G42660, AT3G46430, AT3G55310, AT3G58340, AT3G59460, AT3G60380, AT3G61826, AT3G62060, AT4G00315, AT4G01130, AT4G02420, AT4G04090, AT4G08035,
AT4G08250, AT4G09420, AT4G11990, AT4G12050, AT4G14990, AT4G24170, AT4G28240, AT4G29850, AT4G31441, AT4G33960, AT4G35720, AT4G36420, AT4G38950, AT5G03944, AT5G05480, AT5G09620, AT5G10110, AT5G10340, AT5G18710, AT5G20430, AT5G21280, AT5G23700, AT5G37570, AT5G37960, AT5G39110,
AT5G40050, AT5G40060, AT5G44320, AT5G44330, AT5G44760, AT5G45060, AT5G49138, AT5G50915, AT5G52810, AT5G56240, AT5G58510, AT5G58520, AT5G59020, AT5G61170, AT5G63905, AT5G66770, ATHSP22.0, AXL, BBX16, BBX17, bbx23, BBX9, BHLH32, CAM2, CHR42,
CNGC7, cpHsc70-1, CRN, CST, CYP98A9, DFL2, EBS1, ECA3, EFS, EMB1674, FAH1, FBH3, FBS4, FLA17, GBF2, GBF3, GLR5, GTE2, HHP4, HSP17.4, ICK1, iqd2, KEA3, KNAT4, KT2/3,
LBD41, MIR167c, MIR168b, MPK15, MSL3, MYB86, NAC044, OFP16, OPT3, PERK5, PHB1, PORA, PORB, PROPEP3, RALFL32, RBL6, RLP39, RLP41, RLP42, SPL1, SPL12, SPPL2, SYN1, TIR1, TPPH,
TPR3, TRM20, TT8, TTR1, U49.1, UBC25, UGT73B3, VND7

Regulon: PTF1 binding targets
Family: TCP
Product: plastid transcription factor 1
GEO sample: GSM1925649
